Organism: Mus musculus
Source: CellMarker 2.0
Tissue: Striatum
Condition: normal

Marker genes (4):
- Adgre1 (adhesion G protein-coupled receptor E1): reported as Emr1; experiment (PMID 30811995)
- Cd68 (CD68 antigen): experiment (PMID 30811995)
- Iba-1: review (PMID 34937562)
- Itgam (integrin alpha M): experiment (PMID 30811995)

Cell type: Microglial cell, Striatum
Cell Ontology: CL:0000129
Papers: Diet-induced weight loss in obese/diabetic mice normalizes glucose metabolism and promotes functional recovery after stroke. Cardiovascular diabetology 2021 (PMID 34937562) | Cell-Type-Specific Gene Expression Profiling in Adult Mouse Brain Reveals Normal and Disease-State Signatures. Cell reports 2019 (PMID 30811995)
